# negative regulation of lipid catabolic process

Organism: Canis lupus familiaris
Source: Gene Ontology annotations
Aspect: biological process
Evidence codes: IBA biological aspect of ancestor; IEA electronic annotation

Any process that stops, prevents, or reduces the frequency, rate or extent of the chemical reactions and pathways resulting in the breakdown of lipids.

Genes annotated directly (1):
- APOC1 (apolipoprotein C1): involved in, IBA; IEA

Genes annotated directly: involved in, IEA (12):
- ACACB (acetyl-CoA carboxylase beta)
- ADRA2A (adrenoceptor alpha 2A)
- ALK (ALK receptor tyrosine kinase)
- APOA2 (apolipoprotein A2)
- CIDEA (cell death inducing DFFA like effector a)
- CIDEC (cell death inducing DFFA like effector c)
- ENDOU (endonuclease, poly(U) specific)
- IL1B (interleukin 1 beta)
- INS (insulin)
- PLIN5 (perilipin 5)
- PRKAA1 (protein kinase AMP-activated catalytic subunit alpha 1)
- TNF (tumor necrosis factor)

Further genes annotated to more specific terms (4):
APOC3, PLIN1, SORL1, ETFBKMT

Identifier: GO:0050995
Synonyms: down regulation of lipid catabolic process; down-regulation of lipid catabolic process; downregulation of lipid catabolic process; negative regulation of lipid breakdown; negative regulation of lipid catabolism; negative regulation of lipid degradation
Parent terms: is a negative regulation of catabolic process; is a negative regulation of lipid metabolic process; is a regulation of lipid catabolic process
Regulates: negatively regulates lipid catabolic process
Child terms with annotated genes: negative regulation of triglyceride catabolic process (4); negative regulation of fatty acid beta-oxidation (3)
